# negative regulation of barbed-end actin filament capping

Organism: Saccharomyces cerevisiae S288C
Source: Gene Ontology annotations
Aspect: biological process
Evidence codes: IDA direct assay

Any process that stops, prevents or reduces the frequency, rate or extent of barbed-end actin filament capping.

Genes annotated directly (2):
- TDA2 (Tda2p): involved in, IDA PMID:29467252
- AIM21 (Aim21p): involved in, IDA PMID:29467252

Complexes and other annotated entities (1):
- AIM21-TDA2 actin assembly regulator complex: involved in, IDA PMID:29467252

Identifier: GO:2000813
Synonyms: negative regulation of barbed-end actin capping activity; negative regulation of barbed-end F-actin capping activity; negative regulation of plus-end actin filament capping activity; negative regulation of plus-end F-actin capping activity
Parent terms: is a positive regulation of actin filament depolymerization; is a positive regulation of actin filament polymerization; is a negative regulation of cellular component organization; is a regulation of barbed-end actin filament capping
Regulates: negatively regulates barbed-end actin filament capping
